Manorina melanocephala: curated Gene Ontology annotations
Source: UniProt-GOA
Evidence codes: ISS sequence or structural similarity

mitochondrial inner membrane (cellular component, GO:0005743)
- MT-CYB (Cytochrome b): located in, ISS
